Organism: Mus musculus
Source: miEAA, miRPathDB WikiPathways mature

microRNAs (3):
mmu-miR-143-3p, mmu-miR-20a-5p, mmu-miR-23a-5p

microRNA set: Signaling of Hepatocyte Growth Factor Receptor
